Organism: Homo sapiens
Source: DisGeNET, all sources
Class: Neoplastic Process

Score 0.1 to 0.3 (5):
NF1 IFNG TSC1 TSC2 TMEM94

Score below 0.1, mostly text-mined (17):
- APRT (adenine phosphoribosyltransferase)
- CD38 (CD38 molecule)
- MTOR (mechanistic target of rapamycin kinase)
- GFAP (glial fibrillary acidic protein)
- GH1 (growth hormone 1)
- MFAP1 (microfibril associated protein 1)
- PDE4A (phosphodiesterase 4A)
- PIK3CA (phosphatidylinositol-4,5-bisphosphate 3-kinase catalytic subunit alpha)
- PIK3CB (phosphatidylinositol-4,5-bisphosphate 3-kinase catalytic subunit beta)
- PIK3CD (phosphatidylinositol-4,5-bisphosphate 3-kinase catalytic subunit delta)
- PIK3CG (phosphatidylinositol-4,5-bisphosphate 3-kinase catalytic subunit gamma)
- MAP2K7 (mitogen-activated protein kinase kinase 7)
- CCL5 (C-C motif chemokine ligand 5)
- CXCL12 (C-X-C motif chemokine ligand 12)
- TH (tyrosine hydroxylase)
- PROM1 (prominin 1)
- OLIG2 (oligodendrocyte transcription factor 2)

Disease: Optic Nerve Glioma
UMLS: C0346326
